Organism: Homo sapiens
Source: Harmonizome dataset DisGeNET Gene-Disease Associations
Set type: disease
Association: gene-disease associations curated from genetic association studies
Measurement: genetic association by data aggregation from genome-wide association and other genetic association studies

Genes (11):
- ALB (albumin)
- CCL13 (C-C motif chemokine ligand 13)
- CCL24 (C-C motif chemokine ligand 24)
- CCR3 (C-C motif chemokine receptor 3)
- CEL (carboxyl ester lipase)
- DOCK8 (dedicator of cytokinesis 8)
- IL33 (interleukin 33)
- MYD88 (MYD88 innate immune signal transduction adaptor)
- PARP9 (poly(ADP-ribose) polymerase family member 9)
- POSTN (periostin)
- SLC27A5 (solute carrier family 27 member 5)

Set: Simple Pulmonary Eosinophilia
Link: https://www.disgenet.org/browser/0/1/0/C0242459
